# increased cell population proliferation in ventral region

Organism: Xenopus laevis
Source: Xenbase phenotype annotations

An increased occurrence of cell population proliferation in ventral region.

Genes whose perturbation gives this phenotype (2):
- lif.L (LIF, interleukin 6 family cytokine L homeolog): mRNA injection PMID:30578761
- lif.S (LIF, interleukin 6 family cytokine S homeolog): mRNA injection PMID:30578761

Identifier: XPO:0136521
